Organism: Schizosaccharomyces pombe
Source: Gene Ontology annotations
Aspect: biological process
Evidence codes: IBA biological aspect of ancestor

Genes annotated directly: involved in, IBA (5):
pim1 ppk31 dis2 cek1 ppk18

Further genes annotated to more specific terms (123):
- zfs1 (zinc finger protein)
- tsc2 (Rheb GAP, tuberin Tsc2)
- mad1 (mitotic spindle checkpoint protein Mad1)
- cut12 (protein Cut12)
- clp1 (Cdc14 family protein phosphatase Clp1)
- cut9 (anaphase-promoting complex TPR lobe subcomplex subunit Cut9/Apc6)
- pop2 (F-box/WD repeat protein Pop2)
- pyp3 (protein tyrosine phosphatase Pyp3)
- rad25 (14-3-3 protein Rad25)
- fin1 (NIMA-like serine/threonine protein kinase Fin1)
- SPOM_SPAC6B12.13 (protein phosphatase inhibitor)
- eme1 (Holliday junction resolvase subunit Eme1)
- ssp1 (calcium/calmodulin-dependent (CaMKK) protein kinase Ssp1)
- rad24 (14-3-3 protein Rad24)
- gcn2 (eIF2 alpha kinase Gcn2)
- nur1 (protein nur1)
- rad4 (BRCT domain protein Rad4)
- mdb1 (BRCT domain protein Mdb1)
- ctp1 (CtIP family endonuclease)
- cdc13 (G2/M B-type cyclin Cdc13)
- arf6 (ADP-ribosylation factor-like protein Arf6)
- tel1 (ATM checkpoint kinase)
- sck2 (serine/threonine protein kinase S6K family Sck2)
- hhp2 (serine/threonine protein kinase (CK1 family) Hhp2)
- mre11 (Mre11 nuclease)
- wee1 (protein kinase Wee1)
- crb2 (DNA repair protein)
- apc5 (anaphase-promoting complex platform subcomplex scaffold TPR subunit Apc5)
- dfp1 (Hsk1-Dfp1 kinase complex regulatory subunit Dfp1)
- cmk1 (calcium/calmodulin-dependent protein kinase Cmk1)
- rad9 (checkpoint clamp complex protein Rad9)
- ubc4 (ubiquitin-conjugating enzyme Ubc4)
- mei2 (RNA-binding protein Mei2)
- apc11 (anaphase-promoting complex ubiquitin -protein ligase E3 subunit Apc11)
- pof3 (F-box protein Pof3)
- rad26 (ATR checkpoint kinase regulatory subunit Rad26)
- tor2 (TORC1 serine/threonine protein kinase Tor2)
- cdc25 (protein tyrosine phosphatase Cdc25)
- dsk1 (SR protein-specific kinase Dsk1)
- cds1 (replication checkpoint kinase cds1)
- ubc11 (ubiquitin-conjugating enzyme E2-C Ubc11)
- rad50 (DNA repair protein Rad50)
- pas1 (cyclin Pas1)
- syt22 (guanyl-nucleotide exchange factor)
- bub1 (protein kinase Bub1)
- mat1-Mi (M-specific transcription factor Mi)
- dma1 (mitotic spindle checkpoint ubiquitin ligase Dma1)
- rad3 (ATR checkpoint kinase Rad3)
- par1 (serine/threonine protein phosphatase PP2A regulatory subunit B-56 Par1)
- hta2 (histone H2A beta)
- lkh1 (dual-specificity)
- fkh2 (DNA-binding forkhead transcription factor Fkh2)
- skp1 (SCF ubiquitin ligase complex subunit Skp1)
- cmk2 (MAPK-activated protein kinase Cmk2)
- hta1 (histone H2A alpha)
- pef1 (cyclin-dependent protein kinase Pho85/PhoA-like Pef1)
- srk1 (MAPK-activated protein kinase Srk1)
- puc1 (G1 cyclin Puc1)
- plo1 (Polo kinase Plo1)
- rum1 (CDK inhibitor Rum1)
- par2 (serine/threonine protein phosphatase PP2A regulatory subunit B-56 Par2)
- ppa2 (serine/threonine protein phosphatase PP2A catalytic subunit Ppa2)
- mpr1 (histidine-containing response regulator phosphotransferase Mpr1)
- pab1 (serine/threonine protein phosphatase PP2A regulatory subunit B-55 Pab1)
- nbs1 (Mre11 complex BRCT domain subunit Nbs1)
- gtr2 (RagC/D GTPase Gtr2)
- csi1 (protein Csi1)
- bub3 (mitotic spindle checkpoint WD repeat protein Bub3)
- rqh1 (RecQ type DNA helicase Rqh1)
- rad1 (checkpoint clamp complex protein Rad1)
- sds23 (protein sds23)
- mph1 (dual-specificity protein kinase Mph1)
- tsc1 (Rheb GAP, hamartin Tsc1)
- zds1 (zds family phosphatase type A regulator Zds1)
- rad17 (RFC-like checkpoint protein Rad17)
- hsk1 (Dbf4(Dfp1)-dependent protein kinase Hsk1)
- mei4 (DNA-binding forkhead transcription factor, meiotic Mei4)
- ase1 (antiparallel microtubule cross-linking factor Ase1)
- ssp2 (AMP-activated serine/threonine-protein kinase catalytic subunit Ssp2)
- dnt1 (nucleolar protein Dnt1)
- gcn1 (translation initiation regulator Gcn1)
- mrc1 (claspin)
- sds22 (serine/threonine protein phosphatase PP1 regulatory subunit Sds22)
- mei3 (meiosis inducing protein Mei3;protein Mei3)
- cig2 (G1/S-specific B-type cyclin Cig2)
- hcn1 (anaphase-promoting complex TPR lobe accessory factor subunit Hcn1/Apc12)
- sty1 (mitogen-activated protein kinase Sty1)
- pat1 (serine/threonine protein kinase Ran1/Pat1)
- cut23 (anaphase-promoting complex TPR lobe subcomplex subunit Apc8)
- pom1 (DYRK family cell polarity protein kinase Pom1)
- hus1 (checkpoint clamp complex protein Hus1)
- sin1 (MAP kinase-interacting protein Sin1)
- cdr1 (serine/threonine protein kinase (NIM1 family) Cdr1/Nim1)
- cdr2 (serine/threonine protein kinase Cdr2)
- pka1 (cAMP-dependent protein kinase catalytic subunit Pka1)
- set9 (histone lysine H4-K20 methyltransferase Set9)
- gtr1 (Gtr1/RagA G protein Gtr1)
- spc7 (outer kinetochore KNL network protein, KNL-1 family member, blinkin, Spc7)
- nuc2 (anaphase-promoting complex TPR lobe subcomplex subunit Apc3)
- mus81 (Holliday junction resolvase subunit Mus81)
- ark1 (aurora kinase)
- mad2 (mitotic spindle checkpoint protein Mad2)
- mik1 (M phase inhibitor protein kinase Mik1)
- srw1 (substrate-specific mitotic G1 APC coactivator Srw1/Ste9)
- tor1 (TORC2 serine/threonine protein kinase Tor1)
- nif1 (SEL1/TPR repeat protein, protein kinase inhibitor Nif1)
- igo1 (serine/threonine protein phosphatase inhibitor Igo1)
- slp1 (ubiquitin ligase Slp1)
- chk1 (protein kinase Chk1)
- sfr1 (DNA recombination mediator Sfr1)
- cdc45 (DNA replication pre-initiation complex subunit Cdc45)
- cdc2 (cyclin-dependent protein kinase Cdk1/Cdc2)
- mcs4 (response regulator Mcs4)
- byr4 (two-component GAP Byr4)
- csk1 (cyclin-dependent kinase-activating kinase Csk1)
- cig1 (G1/S-specific B-type cyclin Cig1)
- klp6 (kinesin-8 family plus-end directed microtubule motor Klp6)
- sid2 (serine/threonine protein kinase (NDR family) Sid2)
- rfc2 (DNA replication factor C complex subunit Rfc2)
- klp5 (kinesin-8 family plus-end directed microtubule motor Klp5)
- mad3 (mitotic spindle checkpoint protein Mad3)
- cdc10 (DNA-binding transcription factor, MBF transcription factor complex subunit Cdc10)
- wis1 (mitogen-activated protein kinase kinase Wis1)

GO term: regulation of mitotic cell cycle
Any process that modulates the rate or extent of progress through the mitotic cell cycle.
Identifier: GO:0007346
Synonyms: mitotic cell cycle modulation; mitotic cell cycle regulation; modulation of mitotic cell cycle progression; regulation of mitotic cell cycle progression; regulation of progression through mitotic cell cycle
Parent terms: is a regulation of cell cycle
Regulates: regulates mitotic cell cycle
Child terms with annotated genes: regulation of mitotic nuclear division (31); negative regulation of mitotic cell cycle (86); positive regulation of mitotic cell cycle (58); regulation of cell cycle switching, mitotic to meiotic cell cycle (17); regulation of mitotic cell cycle phase transition (105); regulation of mitotic cell cycle DNA replication (6); regulation of mitotic spindle checkpoint (10)
